Organism: Macaca mulatta
Source: Gene Ontology annotations
Aspect: biological process
Evidence codes: IEA electronic annotation

Genes annotated directly (3):
- GATA6 (GATA binding protein 6): involved in, IEA
- SHOX2 (SHOX homeobox 2): involved in, IEA
- TBX5 (T-box transcription factor 5): involved in, IEA

Further genes annotated to more specific terms (4):
- ISL1 (ISL LIM homeobox 1)
- MESP1 (mesoderm posterior bHLH transcription factor 1)
- TBX18 (T-box transcription factor 18)
- TBX3 (T-box transcription factor 3)

GO term: sinoatrial node development
The process whose specific outcome is the progression of the sinoatrial (SA) node over time, from its formation to the mature structure. The SA node is part of the cardiac conduction system that controls the timing of heart muscle contraction. It relays electrical signals to the AV node.
Identifier: GO:0003163
Synonyms: SA node development; SAN development
Parent terms: is a atrial cardiac muscle tissue development; part of cardiac conduction system development
Child terms with annotated genes: sinoatrial node cell differentiation (5)
